# Decreased Transitional Stage T1 B Cell Number MP:0009923

Organism: Mus musculus
Source: Enrichr library MGI Mammalian Phenotype Level 4 2024
Set type: genes associated with a phenotype
Resource: http://www.informatics.jax.org/

Genes (13):
Arid3a, Atp11c, Bcl3, Cd22, Cttnbp2, Duoxa2, Hax1, Kdelr1, Map3k14, Mtor, Pepd, Spns2, Syk
